Gene list: 19658189-TableS9a
Species: Homo sapiens
Database: Harmonizome dataset GeneSigDB Published Gene Signatures
Study: PMID:19658189
Link: http://genesigdb.org/genesigdb/signaturedetail.jsp?signatureId=19658189-TableS9a
Set type: PubMedID
Association: gene-PubMedID associations by PubMedID of publication reporting gene signature
Measurement: association by data aggregation

Genes (33):
- MYL3 (myosin light chain 3)
- SORBS2 (sorbin and SH3 domain containing 2)
- SMPX (small muscle protein X-linked)
- TNNT2 (troponin T2, cardiac type)
- PLN (phospholamban)
- TRIM63 (tripartite motif containing 63)
- CRIP2 (cysteine rich protein 2)
- LAMA4 (laminin subunit alpha 4)
- MYBPC3 (myosin binding protein C3)
- MYL4 (myosin light chain 4)
- HSPB7 (heat shock protein family B (small) member 7)
- MYL7 (myosin light chain 7)
- ACTN2 (actinin alpha 2)
- MYH6 (myosin heavy chain 6)
- UNC45B (unc-45 myosin chaperone B)
- RRAD (RRAD, Ras related glycolysis inhibitor and calcium channel regulator)
- CAMK2B (calcium/calmodulin dependent protein kinase II beta)
- SMYD1 (SET and MYND domain containing 1)
- ATP2A2 (ATPase sarcoplasmic/endoplasmic reticulum Ca2+ transporting 2)
- CSRP3 (cysteine and glycine rich protein 3)
- SYNPO2L (synaptopodin 2 like)
- PPP1R14C (protein phosphatase 1 regulatory inhibitor subunit 14C)
- TNNC1 (troponin C1, slow skeletal and cardiac type)
- CKM (creatine kinase, M-type)
- MB (myoglobin)
- TMOD1 (tropomodulin 1)
- MASP1 (MBL associated serine protease 1)
- SLC8A1 (solute carrier family 8 member A1)
- PPP1R12B (protein phosphatase 1 regulatory subunit 12B)
- MYOM1 (myomesin 1)
- HSPB3 (heat shock protein family B (small) member 3)
- APOBEC2 (apolipoprotein B mRNA editing enzyme catalytic subunit 2)
- TRIM55 (tripartite motif containing 55)
